Organism: Rattus norvegicus
Source: Gene Ontology annotations
Aspect: biological process
Evidence codes: IBA biological aspect of ancestor; IEA electronic annotation; ISO sequence orthology; ISS sequence or structural similarity

Genes annotated directly (7):
- Sarm1 (sterile alpha and TIR motif containing 1): involved in, IBA; IEA; ISO
- Parp14 (poly (ADP-ribose) polymerase family, member 14): involved in, IEA; ISO
- Art2b (ADP-ribosyltransferase 2b): involved in, ISS
- Nnmt (nicotinamide N-methyltransferase): involved in, ISO
- Nudt17 (nudix hydrolase 17): involved in, IBA
- Nudt12 (nudix hydrolase 12): acts upstream of or within, ISO | involved in, IBA; IEA; ISO
- Aox1 (aldehyde oxidase 1): involved in, ISO

GO term: NAD+ catabolic process
The chemical reactions and pathways resulting in the breakdown of nicotinamide adenine dinucleotide (NAD+), a coenzyme that interconverts with its reduced form, NADH, in many redox and catabolic reactions.
Identifier: GO:0019677
Synonyms: NAD (oxidized) catabolic process; NAD (oxidized) catabolism; NAD (reduced) catabolic process; NAD (reduced) catabolism; NAD breakdown; NAD catabolic process
Parent terms: is a purine nucleotide catabolic process; is a pyridine nucleotide catabolic process; is a NAD+ metabolic process
